GRWD1 (Homo sapiens): relations recorded in MSigDB transcription factor motif sets

GRWD1 has its expression controlled by AR; E4F1; ELK1; GABPA; GABPB2; MIF; OR5I1; POU2F1; PRRX2; RFX1; SREBF1.